Organism: Homo sapiens
Source: ChEA3 tissue library, upper GI
Content: genes co-expressed with the factor in samples of this tissue

Co-expressed genes (299):
CA1, MARCHF3, CD46P1, ANKRD9, NATD1, TPT1P8, ABC13-47656900H15.1, GATA1, FRG2B, CHST2, SLC22A4, TMEM229B, RBM38, KCNT1, MAP2K3, HMGN1P8, ANK1, CCRL2, SIAH2, RPL35P3, RP1-182O16.1, ZNF534, RPSAP45, POLR3A, RP11-166B2.1,
AC009965.1, RP5-1136G2.1, RP11-136C24.1, SPDYE20P, AP000620.1, RPL9P5, MAN2A2, SNRPGP8, RPL34P21, NDST2, RPL17P25, IPO7P2, LNX2, CA2, BANK1, KB-1683C8.1, SLC4A1, CTD-3006G17.2, IRAK2, RNF10, HEMGN, UBR2, RP11-467M13.3, MFSD2B, MPND,
TRAK2, RELB, PRR32, C3orf52, PIM2, POLR1D, ARRDC2, RP11-508N12.3, HERC1, NXF1, C10orf95, TPRG1L, NCOA4, CFAP52, RP11-380G5.3, GFRA3, HBM, DNAJC4, ARG1, TICAM1, NT5C3AP1, RP11-801G16.2, PCGF5, ASPRV1, GRAPL,
RPL15P3, COG3, CAPS2, USP9YP12, Z83313.1, CTC-209L16.1, AC011742.5, EIF5, RPL17P3, RPL30P3, SNRPD2P1, RP11-45P15.2, RPS3AP23, SFT2D1, GMPR, DYRK3, PPIAP13, TOR1AIP1, RICTOR, CALCOCO1, APEX2, ZSCAN31, STX1B, ISG20, AGFG1,
RP11-466F5.9, FAXDC2, PROSER2, DMTN, LL0XNC01-116E7.5, USP9YP30, NFIL3, ADRB2, RPL12P11, EEF1A1P3, KAT8, MPP1, RP11-290L7.3, PSME4, AC073052.1, PIM1, DCAF12, OR7E37P, RGCC, STYK1, TMEM74, C18orf63, ABCB10, GLP1R, CYP26A1,
RHEX, FHIP2A, TMPRSS15, CDPF1, PER1, BTD, TBX5, AC005019.2, ZNF141, MED13, SLC25A21, TMEM245, FBXO9, RP11-252I14.1, EPS15, C6orf118, KDM7A, RP11-468H14.1, CFAP77, RPL14P3, ATG2B, B3GALNT1P1, RANBP10, NMNAT1, TRNAU1AP,
FLCN, TNFAIP1, RAB36, CPEB4, NRBP1, SMG1P3, HEXIM2, RPL21P7, FAM20B, RGS7BP, CDH18, MICAL2, GABRG2, UBAC1, GAPDHP73, MEX3D, PKHD1L1, ABCA6, MKRN1, RPSAP10, SH3PXD2B, ZNF469, CREBRF, FGD4, CTD-2410N18.1,
ADTRP, TMCC2, RNF213, SAMD10, UCP2, EEF1B2P4, DNM1P47, LY75-CD302, CLEC4D, TAL1, STAT5B, NCKAP5L, SLC27A6, GBP2, GLUL, TNFSF13, UBR4, GPR88, CILP, UBE2H, DPY19L1P2, LONRF3, TESC, CLEC4A, TIMP3,
ZNF217, SETD7, SYVN1, AKNA, FCHO2, EFHC2, CIPC, RPS18P6, KCND1, AC098614.1, RP11-123M21.2, PIK3R3, ARL4A, ADAMTS6, HIPK3, HECTD4, BMPR1AP1, BLTP1, MYO15B, TOB1, TANK, GID8, LRBA, WDR4, RAP1GAP,
GPR146, ABCC6P1, TLCD4, NT5DC1, FMN1, LRCH1, RIPOR3, RP11-529K1.3, CSF2, PAQR3, PIGCP1, FYCO1, PPP1R14D, INSR, PTP4A2, IL18R1, TLDC2, RELL1, JUND, PWWP3B, KCNG3, AC007325.3, AC023491.1, NPIPB8, OSBP2,
PLCB3, TNRC6A, CPOX, NLRP6, PCDHB15, ANKRD26P4, CPNE9, RP11-705C15.2, TMEM259, RNF185, CTD-2015B23.2, DNAH1, HBD, PGGT1BP1, ASH2L, POU5F2, RP11-26H16.4, RP11-1267H10.2, ZNF746, KIDINS220, AIDA, PROS2P, PCDH20, MXI1, RP11-680H20.1,
KLHL4, BORCS5, RP4-781L3.1, TGM7, LRRC57, SLC35F5, SYNPO, RAPGEF2, SOSTDC1, NINJ2, ZFP3, CACNB2, RP11-229P13.27, CAMSAP3, WDR26, RP11-3K24.1, SLC39A3, RP11-1319K7.1, RP11-195E2.2, ETV6, NLN, EEF1A1P17, LRRC8A, KLHL20

Transcription factor: NR3C2 (nuclear receptor subfamily 3 group C member 2)
